# T-cell acute lymphoblastic leukemias

Organism: Homo sapiens
Source: Human Phenotype Ontology gene annotations

Acute lymphoblastic leukemia of T-cell origin. It comprises about 15% of childhood cases and 25% of adult cases. It is more common in males than females.

Genes with this phenotype in their diseases (3):
- BRCA2 (BRCA2 DNA repair associated): Fanconi anemia complementation group D1 (OMIM:605724, 1/7); high grade glioma (OMIM:613029, 3/28)
- DUT (deoxyuridine triphosphatase): bone marrow failure and diabetes mellitus syndrome (OMIM:620044, 1/4)
- MSH2 (mutS homolog 2): mismatch repair cancer syndrome 2 (OMIM:619096)

Identifier: HP:0006727
Parent terms: is a Acute lymphoblastic leukemia
